Oligospermia
Homo sapiens, Harmonizome dataset DisGeNET Gene-Disease Associations

Link: https://www.disgenet.org/browser/0/1/0/C0028960
Set type: disease
Association: gene-disease associations curated from genetic association studies
Measurement: genetic association by data aggregation from genome-wide association and other genetic association studies

Genes (199):
ABCB1, ABCC1, ADGRG2, AGRP, AICDA, AMH, ANK2, ANO1, ANTXR1, ANXA5, APCS, AR, ARMC2, ARTN, ATXN1, ATXN3, BOLL, BPY2, BPY2B, BPY2C, BRCA1, BRCA2, BRD2, BRWD1, BSCL2,
CARM1, CASD1, CASP3, CATSPER1, CATSPER2, CCNA1, CD24, CDC14A, CDK2, CDY1, CEP19, CFTR, CGA, CLDN11, CLU, CNBP, CREM, CSNK2A2, CTCF, CYP17A1, CYP2D6, CYP2R1, DAZ1, DAZ2, DAZ3,
DAZ4, DAZL, DDR1, DDX25, DDX3Y, DDX4, DICER1, DIRAS3, DLK1, DMRT1, DMWD, DNMT1, DNMT3A, DNMT3B, EGF, EGR4, EPHX2, ESR1, ESX1, FAM47C, FAS, FASLG, FSHB, FSHR, GNAS,
GNRHR, GSTK1, GSTM1, GSTP1, GSTT1, GTF2A1L, H2BW1, HAUS7, HLA-A, HLA-B, HLA-C, HLA-DQA1, HLA-DQB1, HMOX1, HORMAD1, HOXD13, HPGDS, HSFY1, HSFY2, IFNA1, IFNA13, IFT74, IGF1, IGF2, IL2,
INSL3, IZUMO1, JAM3, KATNB1, KCNK3, KIT, KITLG, LCT, LDHC, LHCGR, MAEL, MAGEB4, MARCKSL1, MEST, MLH1, MLH3, MSH2, MSH5, MTHFR, MTR, NCAPD3, NLRP14, NOS3, NR0B1, NR3C1,
NR5A1, OAT, PABPC1, PABPC3, PARP1, PERP, PGAM1, PGR, PIWIL3, PIWIL4, PMFBP1, PMS2, POC1A, POLG, PRB3, PRDM9, PRL, PRM1, PRM2, PRMT6, PROM1, PRPF31, PRPS2, PYGO2, RABL2B,
RBMY1A1, RBMY1D, REC8, RPS6KA2, SEMG1, SEPTIN12, SETX, SIRPA, SIRPG, SLC10A6, SLC16A7, SLC22A6, SLCO6A1, SMAD4, SNURF, SOAT1, SOD1, SOD2, SOX5, SPATA20, SPINK2, SPO11, SRD5A2, SRGN, STRA8,
STRC, STS, SUN5, TBC1D9, TDRD6, TET1, TEX101, TNF, TP53, TPCN1, TSPY1, TUSC1, UBE2B, UBR2, UHRF1, USP26, USP9Y, VPS13B, WDR20, WLS, WNT3, XPC, ZNF214, ZNF215
